Organism: Sus scrofa
Source: miEAA, miRBase Chromosomes mature

microRNAs (2):
ssc-miR-7136-3p, ssc-miR-7136-5p

microRNA set: Chromosome UScaf1148
